Interleukin-1 receptor family
Homo sapiens, Harmonizome dataset InterPro Predicted Protein Domain Annotations

Link: https://www.ebi.ac.uk/interpro/entry/IPR015621
Set type: protein domain
Association: protein-protein domain associations by sequence similarity to domain signatures
Measurement: association by computational motif search

Genes (11):
- IL1R1 (interleukin 1 receptor type 1)
- IL1RAPL1 (interleukin 1 receptor accessory protein like 1)
- IL18RAP (interleukin 18 receptor accessory protein)
- LAG3 (lymphocyte activating 3)
- IL1RAP (interleukin 1 receptor accessory protein)
- IL33R (interleukin 33 receptor)
- IL1R2 (interleukin 1 receptor type 2)
- IL1RAPL2 (interleukin 1 receptor accessory protein like 2)
- IL18R1 (interleukin 18 receptor 1)
- SIGIRR (single Ig and TIR domain containing)
- IL36R (interleukin 36 receptor)
